Left ventricular noncompaction
Homo sapiens, Orphanet rare diseases and associated genes

A rare cardiomyopathy characterized anatomically by prominent left ventricular trabeculae and deep intratrabecular recesses causing progressive systolic and diastolic dysfunction, conduction abnormalities, and occasionally thromboembolic events.

Identifier: ORPHA:54260
Parent terms: is a Unclassified cardiomyopathy; is a Genetic cardiac malformation; is a Laminopathy with striated muscle involvement

Associated genes (15):
- ACTC1 (actin alpha cardiac muscle 1): major susceptibility factor, PMID:17611253 PMID:18506004
- DTNA (dystrobrevin alpha): candidate gene tested, (not yet assessed) PMID:11238270
- LDB3 (LIM domain binding 3): major susceptibility factor, (not yet assessed)
- LMNA (lamin A/C): major susceptibility factor, (not yet assessed)
- MIB1 (MIB E3 ubiquitin protein ligase 1): disease-causing germline mutation(s) (loss of function), PMID:23314057
- MIB2 (MIB E3 ubiquitin protein ligase 2): major susceptibility factor, PMID:28013292
- MYBPC3 (myosin binding protein C3): candidate gene tested, (not yet assessed) PMID:21551322
- MYH7 (myosin heavy chain 7): disease-causing germline mutation(s), PMID:25415959
- MYH7B (myosin heavy chain 7B): disease-causing germline mutation(s), PMID:23800289
- PKP2 (plakophilin 2): disease-causing germline mutation(s), PMID:27030002
- PLEKHM2 (pleckstrin homology and RUN domain containing M2): major susceptibility factor, PMID:26464484
- PRDM16 (PR/SET domain 16): disease-causing germline mutation(s), PMID:23768516
- TBX20 (T-box transcription factor 20): disease-causing germline mutation(s), PMID:37657916
- TNNT2 (troponin T2, cardiac type): disease-causing germline mutation(s), PMID:20083571
- TPM1 (tropomyosin 1): disease-causing germline mutation(s), PMID:21551322
